myelin sheath
Homo sapiens, Harmonizome dataset GO Cellular Component Annotations 2015

The cylindrical covering on the axons of some neurons; it consists of concentric layers of myelin, formed in the peripheral nervous system by the plasma membrane of Schwann cells, and in the central nervous system by oligodendrocytes. It is interrupted at intervals along its length by gaps known as nodes of Ranvier. Myelin is an electrical insulator that serves to speed the conduction of nerve impulses. (BRENDA Tissue and Enzyme Source Ontology, BTO_0000900)

Link: http://amigo.geneontology.org/amigo/term/GO:0043209
Set type: cellular component

Genes (19):
- ATP1A3 (ATPase Na+/K+ transporting subunit alpha 3)
- BCL2 (BCL2 apoptosis regulator)
- CA13 (carbonic anhydrase 13)
- CA2 (carbonic anhydrase 2)
- CNTN2 (contactin 2)
- ERMN (ermin)
- GJC2 (gap junction protein gamma 2)
- GJC3 (gap junction protein gamma 3)
- HRH3 (histamine receptor H3)
- ITPR3 (inositol 1,4,5-trisphosphate receptor type 3)
- KCNJ11 (potassium inwardly rectifying channel subfamily J member 11)
- MPZ (myelin protein zero)
- MYO1D (myosin ID)
- PLP1 (proteolipid protein 1)
- PRXL2B (peroxiredoxin like 2B)
- SERINC5 (serine incorporator 5)
- SIRT2 (sirtuin 2)
- TSPAN2 (tetraspanin 2)
- TUBB4A (tubulin beta 4A class IVa)
